# post-embryonic development

Organism: Arabidopsis thaliana
Source: Gene Ontology annotations
Aspect: biological process
Further genes annotated only to more specific terms: 1409
Evidence codes: IEA electronic annotation; IEP expression pattern; IGI genetic interaction; IMP mutant phenotype

The process whose specific outcome is the progression of the organism over time, from the completion of embryonic development to the mature structure. See embryonic development.

Genes annotated directly (28):
- AIL5 (AINTEGUMENTA-like 5): acts upstream of or within, IMP PMID:19109301
- AKR2 (ankyrin repeat-containing protein 2): acts upstream of or within, IMP PMID:20215589
- AXL (AXR1-like protein): acts upstream of or within, IMP PMID:17655650
- DAYSLEEPER (BED zinc finger and hAT dimerization domain-containing protein DAYSLEEPER): acts upstream of or within, IMP PMID:16015335 | involved in, IEA
- DCP2 (decapping 2): involved in, IMP PMID:17513503
- EBS (PHD finger family protein / bromo-adjacent homology (BAH) domain-containing protein): involved in, IMP PMID:12837946; IMP PMID:25281686; IEA
- EMB2729 (Alpha amylase family protein): acts upstream of or within, IMP PMID:20377688
- EMF1 (embryonic flower 1 (EMF1)): acts upstream of or within, IEP PMID:22457632
- FER (Malectin/receptor-like protein kinase family protein): acts upstream of or within, IMP PMID:19383785
- GC6 (golgin Putative 6): acts upstream of or within, IMP PMID:20837504
- GTG1 (GPCR-type G protein 1): acts upstream of or within, IGI with GTG2 PMID:19135895
- GTG2 (GPCR-type G protein 2): acts upstream of or within, IGI with GTG1 PMID:19135895
- MIPS1 (myo-inositol-1-phosphate synthase 1): acts upstream of or within, IMP PMID:20215587
- MYA1 (myosin 1): acts upstream of or within, IGI with XIK PMID:19060218
- PELPK1 (hydroxyproline-rich glycoprotein family protein): acts upstream of or within, IMP PMID:21559969
- PGR7 (proton gradient regulation 7): acts upstream of or within, IMP PMID:20657737
- PLDEPSILON (phospholipase D alpha 4): acts upstream of or within, IMP PMID:19143999
- RDM4 (RNA-directed DNA methylation 4): acts upstream of or within, IMP PMID:20010803
- RH36 (RNA helicase 36): acts upstream of or within, IMP PMID:20378763
- RPL27AB (Ribosomal protein L18e/L15 superfamily protein): acts upstream of or within, IMP PMID:21448008
- SCO1 (Translation elongation factor EFG/EF2 protein): acts upstream of or within, IMP PMID:16525888
- SDG2 (SET domain protein 2): acts upstream of or within, IMP PMID:20937886
- SHL1 (PHD finger family protein / bromo-adjacent homology (BAH) domain-containing protein): acts upstream of or within, IMP PMID:11129039 | involved in, IMP PMID:25281686; IEA
- TCTP (translationally controlled tumor protein): acts upstream of or within, IMP PMID:20736351
- TOP1ALPHA (DNA topoisomerase I alpha): acts upstream of or within, IMP PMID:9477323
- TOR (target of rapamycin): acts upstream of or within, IMP PMID:21266656
- VCS (Transducin/WD40 repeat-like superfamily protein): involved in, IMP PMID:17513503
- XIK (myosin family protein with Dil): acts upstream of or within, IGI with MYA1 PMID:19060218

Genes annotated directly: involved in, IEA (32):
AT1G09620, AT1G66530, AT1G74360, AT3G04600, AT4G10320, AT4G13780, AT5G26710, CR4, CRY1, CRY2, CYP78A10, CYP78A5, CYP78A6, CYP78A7, CYP78A8, CYP78A9, emb1027, EMB2369, EMB2768, EMS1, ERS, HAE, HSL1, IKU2, LOX1,
LOX5, LRR XI-23, OVA2, OVA4, OVA9, PXY, XIP1

Identifier: GO:0009791
Parent terms: is a multicellular organismal process; part of multicellular organism development
Child terms with annotated genes: photomorphogenesis (88); skotomorphogenesis (8); vegetative phase change (7); vegetative to reproductive phase transition of meristem (188); lateral root formation (61); stomatal complex development (72); seed development (645); fruit septum development (1); seedling development (146); reproductive shoot system development (375); post-embryonic plant organ development (191); fruit replum development (2); fruit valve development (2)
